endolysosome
Caenorhabditis elegans, Gene Ontology annotations

An transient hybrid organelle formed by fusion of a late endosome with a lysosome, and in which active degradation takes place.

Identifier: GO:0036019
Parent terms: is a lysosome; is a endosome
Aspect: cellular component
Evidence codes: IDA direct assay

Genes annotated directly (1):
- cpl-1 (Cathepsin L-like): located in, IDA PMID:22768338
